Gene list: Megakaryoblastic acute myeloid leukemia with t(1;22)(p13;q13) ORPHA:402023
Species: Homo sapiens
Database: Enrichr library Orphanet Augmented 2021
Set type: genes associated with a disease
Resource: http://www.orphadata.org/

Genes (102):
- AC010642
- AC092881
- AFG2A (AAA ATPase AFG2A)
- ALG10 (ALG10 alpha-1,2-glucosyltransferase)
- ANAPC1 (anaphase promoting complex subunit 1)
- ATAD2B (ATPase family AAA domain containing 2B)
- ATAD5 (ATPase family AAA domain containing 5)
- BIRC6 (baculoviral IAP repeat containing 6)
- BMS1P4 (BMS1 pseudogene 4)
- BRCA2 (BRCA2 DNA repair associated)
- CCDC18 (coiled-coil domain containing 18)
- CCNT1 (cyclin T1)
- CDK12 (cyclin dependent kinase 12)
- CDKAL1 (CDKAL1 threonylcarbamoyladenosine tRNA methylthiotransferase)
- CEP128 (centrosomal protein 128)
- CEP152 (centrosomal protein 152)
- CEP192 (centrosomal protein 192)
- CEP295 (centrosomal protein 295)
- CHD1 (chromodomain helicase DNA binding protein 1)
- CTDSPL2 (CTD small phosphatase like 2)
- EDRF1 (erythroid differentiation regulatory factor 1)
- ERCC6L2 (ERCC excision repair 6 like 2)
- EXOC8 (exocyst complex component 8)
- FANCD2 (FA complementation group D2)
- FANCM (FA complementation group M)
- GDAP2 (ganglioside induced differentiation associated protein 2)
- GNL3L (G protein nucleolar 3 like)
- H1-4 (H1.4 linker histone, cluster member)
- H2AC12 (H2A clustered histone 12)
- H2AC13 (H2A clustered histone 13)
- H2AC20 (H2A clustered histone 20)
- H2AC21 (H2A clustered histone 21)
- H2AC4 (H2A clustered histone 4)
- H2AC7 (H2A clustered histone 7)
- H2BC13 (H2B clustered histone 13)
- H2BC15 (H2B clustered histone 15)
- H3C13 (H3 clustered histone 13)
- H3C14 (H3 clustered histone 14)
- H3C15 (H3 clustered histone 15)
- H3C2 (H3 clustered histone 2)
- H4C1 (H4 clustered histone 1)
- H4C2 (H4 clustered histone 2)
- HEATR1 (HEAT repeat containing 1)
- INTS2 (integrator complex subunit 2)
- KDM5A (lysine demethylase 5A)
- KLHL11 (kelch like family member 11)
- KLHL15 (kelch like family member 15)
- KNTC1 (kinetochore associated 1)
- KRT18P31 (keratin 18 pseudogene 31)
- LIN54 (lin-54 DREAM MuvB core complex component)
- MCM9 (minichromosome maintenance 9 homologous recombination repair factor)
- MGA (MAX dimerization protein MGA)
- MMS22L (MMS22 like, DNA repair protein)
- MPHOSPH9 (M-phase phosphoprotein 9)
- MRTFA (myocardin related transcription factor A)
- MTBP (MDM2 binding protein)
- NOL9 (nucleolar protein 9)
- NUFIP2 (nuclear FMR1 interacting protein 2)
- NUP153 (nucleoporin 153)
- NUP155 (nucleoporin 155)
- NUP98 (nucleoporin 98 and 96 precursor)
- OTULIN (OTU deubiquitinase with linear linkage specificity)
- PARGP1 (PARG pseudogene 1)
- POMK (protein O-mannose kinase)
- PPP1R15B (protein phosphatase 1 regulatory subunit 15B)
- QTRT2 (queuine tRNA-ribosyltransferase accessory subunit 2)
- RAPGEF6 (Rap guanine nucleotide exchange factor 6)
- RBL1 (RB transcriptional corepressor like 1)
- RBM12B (RNA binding motif protein 12B)
- RBM15 (RNA binding motif protein 15)
- RIF1 (replication timing regulatory factor 1)
- RLF (RLF zinc finger)
- RLIM (ring finger protein, LIM domain interacting)
- RNF169 (ring finger protein 169)
- RNGTT (RNA guanylyltransferase and 5'-phosphatase)
- SCAF8 (SR-related CTD associated factor 8)
- SDE2 (spliceosome associated SDE2)
- SLC60A2 (solute carrier family 60 member 2)
- SMG1P1 (SMG1 pseudogene 1)
- SMG1P3 (SMG1 pseudogene 3)
- SMG1P6 (SMG1 pseudogene 6)
- TATDN2P2 (TatD DNase domain containing 2 pseudogene 2)
- TBC1D31 (TBC1 domain family member 31)
- TGS1 (trimethylguanosine synthase 1)
- TMPPE (transmembrane protein with metallophosphoesterase domain)
- TTF2 (transcription termination factor 2)
- TYRO3P (TYRO3P protein tyrosine kinase pseudogene)
- USP37 (ubiquitin specific peptidase 37)
- WAPL (WAPL cohesin release factor)
- ZBTB11 (zinc finger and BTB domain containing 11)
- ZBTB24 (zinc finger and BTB domain containing 24)
- ZGRF1 (zinc finger GRF-type containing 1)
- ZNF124 (zinc finger protein 124)
- ZNF280C (zinc finger protein 280C)
- ZNF451 (zinc finger protein 451)
- ZNF460 (zinc finger protein 460)
- ZNF484 (zinc finger protein 484)
- ZNF543 (zinc finger protein 543)
- ZNF587B (zinc finger protein 587B)
- ZNF805 (zinc finger protein 805)
- ZNF850 (zinc finger protein 850)
- ZNF852 (zinc finger protein 852)
